Organism: Mus musculus
Source: Alliance of Genome Resources curated wild-type expression
Aspect: anatomical structure

Genes expressed here (12):
- Lefty1 (left right determination factor 1): (TS12, RNA in situ) PMID:10677256; (TS12, RNA in situ) PMID:11311163
- Fgf8 (fibroblast growth factor 8): (TS13, RNA in situ) PMID:7768185; (TS12, RNA in situ) PMID:7768185
- Smad1 (SMAD family member 1): (TS12, immunohistochemistry) PMID:20730911
- Smad5 (SMAD family member 5): (TS12, immunohistochemistry) PMID:20730911
- Lefty2 (left-right determination factor 2): (TS12, RNA in situ) PMID:10677256
- Shh (sonic hedgehog signaling molecule): (TS13, RNA in situ) PMID:12361967
- Foxa2 (forkhead box A2): (TS12, RNA in situ) PMID:9466889; (TS12, RNA in situ) PMID:7916661; 1 more
- Pax6 (paired box 6): (TS12, immunohistochemistry) PMID:10694429
- Smad9 (SMAD family member 9): (TS12, immunohistochemistry) PMID:20730911
- Six6 (sine oculis-related homeobox 6): (TS13, RNA in situ) PMID:10473118; (TS12, RNA in situ) PMID:10473118
- Cdh6 (cadherin 6): (TS12, RNA in situ) PMID:10694429
- Tgfb2 (transforming growth factor, beta 2): (TS12, RNA in situ) PMID:7687212

Structure: future prosencephalon floor plate
Identifier: EMAPA:16145
Parent terms: part of future prosencephalon
